Organism: Homo sapiens
Source: Enrichr library Enrichr Users Contributed Lists 2020
Set type: gene lists contributed by users
Resource: https://maayanlab.cloud/Enrichr

Genes (224):
LARP4B NUDT2 TSTD1 OTUB1 IPO5 ST13P5 ITGA2 STK3 LSM4 SEC31A UCHL3 GFPT2 TSR1 NOP58 CCDC6 ANP32B NAA15 PSMD9 CANX SEC24A HGS NUP155 MYH9 HMGB1 GTF2E2
MTCH2 DFFA CAND1 SUCLG1 CASP8 LYPLA2 WDR18 LAMB3 RPLP1 NAT10 RAB2A PKP3 SCYL1 SF3B2 USP39 LMAN2 COPE RMDN1 DYNLRB1 NECAP2 STK24 UROD BLVRB ST13P4 PSIP1
SEC22B RBM12 NDUFA10 MTHFD2 AP2A1 GAPVD1 LSM8 PHPT1 SPTBN1 EIF3K COPG2 CLIC4 PSMD7 PSAP PRPSAP2 MAP2K1 PCK2 UBE2L3 NDUFAF2 CALR OXCT1 PMPCA PTGES2 ST13 CRAT
POLD2 OCIAD2 LETM1 WRNIP1 IDE IQGAP2 STMN1 ANP32E SUB1 MTA2 PGM1 HMOX2 LNPEP ELAC2 ADD2 EIF4G1 PRCC TAF9 CSNK2B TPM3 SMS HDAC1 LTF TMED7-TICAM2 MATR3
TECR SH3BGRL3 STRN3 ITGAV LMO7 FAM114A1 DAZAP1 DCTPP1 ARL3 IDH3B TPM4 LRRC40 NT5E SYAP1 CTSZ MRPL49 MGAT2 RPL34 PSMD13 TMED7 PSMG2 MRPL48 PFDN5 MOGS GCLM
SSB IARS2 NENF GTPBP4 CGGBP1 CRK RPL32 GLIPR2 NCLN TMX1 FOXK1 SF3B1 PSMB4 ISYNA1 HMGB3 AARS2 TRIP13 MSRB3 RPS29 TPM1 ATXN10 GAA TOMM34 EMD CTSV
DDX21 SART1 ACBD3 PREP ARL2 PBXIP1 DTNBP1 GNAS HEXA DPY30 HAX1 DBT AP1M1 ACTL6A CHP1 ABI1 DNAJB11 RAB11FIP1 ME2 PEA15 PLOD3 TAF15 BCAM TUBGCP2 PPP2R2A
DPP9 KIF5B FBXO2 LPCAT1 SH3BGRL EXOSC10 AP1G1 DNM1L PSME2 LIG3 ADD1 FAM177A1 FMNL1 DHODH P4HA2 PAFAH1B1 SCCPDH EPS8L2 SNTB2 PLAU VPS26A UBE2L5 STK4 HSPH1 PRPF31
ME1 ATL3 OPA1 ERH CAMK2G BROX HLTF CPD SGPL1 DIAPH1 NKX2-1 SLC25A12 CALCOCO1 CARHSP1 BTF3 MRPL24 NOP56 FTO CTSL PNMA2 ATG3 FIS1 BCAT1 PRKDC

Set: crispCIC-CIA-CIAonly
